Organism: Gallus gallus
Source: Gene Ontology annotations
Aspect: biological process
Evidence codes: IEA electronic annotation

Genes annotated directly (2):
- VPS35 (VPS35 retromer complex component): involved in, IEA
- ABHD17B (abhydrolase domain containing 17B): involved in, IEA

Further genes annotated to more specific terms (1):
FYN

GO term: regulation of dendritic spine maintenance
Any process that modulates the frequency, rate or extent of dendritic spine maintenance.
Identifier: GO:1902950
Parent terms: is a regulation of postsynapse organization; is a regulation of plasma membrane bounded cell projection organization
Regulates: regulates dendritic spine maintenance
Child terms with annotated genes: negative regulation of dendritic spine maintenance (1)
